Achromatopsia 1
Rattus norvegicus, Rat Genome Database disease ontology annotations

Identifier: DOID:9003656
Synonyms: Rod monochromacy; Rod monochromatism
Parent terms: is a achromatopsia
Evidence codes: ISO sequence orthology

Genes annotated directly (4):
- Cnga3 (cyclic nucleotide gated channel subunit alpha 3): ISO from ClinVar PMID:11536077; ISO PMID:18521937
- Cngb3 (cyclic nucleotide gated channel subunit beta 3): ISO from ClinVar PMID:15712225; ISO PMID:17265047; ISO PMID:21576125 | treatment, ISO PMID:21576125
- Gnat2 (G protein subunit alpha transducin 2): ISO from ClinVar PMID:12077706
- Pde6c (phosphodiesterase 6C): ISO from ClinVar PMID:25741868
